NSL1
Homo sapiens, Harmonizome dataset Pathway Commons Protein-Protein Interactions

NSL1, MIS12 kinetochore complex component. This gene encodes a protein with two coiled-coil domains that localizes to kinetochores, which are chromosome-associated structures that attach to microtubules and mediate chromosome movements during cell division. The encoded protein is part of a conserved protein complex that includes two chromodomain-containing proteins and a component of the outer plate of the kinetochore. This protein complex is proposed to bridge centromeric heterochromatin with the outer kinetochore structure. Multiple transcript variants encoding different isoforms have been found for this gene. There is a pseudogene of the 3' UTR region of this gene on chromosome X. [provided by RefSeq, Jul 2014] (NCBI Entrez Gene Database, 25936)

Link: http://www.ncbi.nlm.nih.gov/gene/25936
Set type: interacting protein
Association: protein-protein associations from low-throughput or high-throughput protein-protein interaction data
Measurement: association by data aggregation

Genes (175):
ACTL6A, ADNP, AHDC1, AKAP8, AKAP8L, ANAPC1, ANAPC10, ANAPC13, ANAPC16, ANAPC2, ANAPC4, ANAPC5, ANAPC7, APOA1, ASAH1, ATE1, AURKB, BCL7A, BEGAIN, BICD2, BUB1, BUB1B, CALCOCO1, CALU, CBX1,
CBX3, CBX5, CCN1, CCNB1, CCNB2, CDC16, CDC20, CDC23, CDC26, CDC27, CDCA8, CDK1, CHAF1A, CHAF1B, CHAMP1, CHD3, CHD4, CHD5, CNBP, DDX17, DDX5, DSN1, EHMT1, EHMT2, EPS15L1,
ESPL1, FGA, FGB, G6PC1, H2AC7, H3-4, H4C6, HMMR, HNF4A, HNRNPF, HNRNPH1, HNRNPU, HP, HSP90AA1, INCENP, IPO8, IQGAP3, KIFC1, KNL1, KPNA2, KPNA3, KPNA4, LMNB1, LRIF1, LRRK2,
MAD2L1, MAP7D3, MAU2, MIS12, MYPN, NARF, NDC80, NF1, NIPBL, NPR1, NUF2, ODF2L, PCM1, PDE4D, PHKA2, PIBF1, PIGR, PMF1, POGZ, POTEE, PPP2CA, PPP2CB, PPP2R5A, PPP2R5E, PRKACA,
PRKDC, PRR14, RBBP4, RBBP7, RCN1, RLF, RPL26, RPL26L1, RPL5, RRBP1, SCAI, SENP7, SERPINA1, SGF29, SGO1, SMARCA2, SMARCA4, SMG6, SNAP29, SNAPIN, SPC24, SPC25, STAG2, SUGT1, SUV39H1,
SUV39H2, SUZ12, TF, TIMM50, TRIM28, TRIM29, TRIM5, TTBK2, UBC, UBR5, WIZ, XPNPEP3, XRCC6, ZFP1, ZFP82, ZMYM3, ZNF16, ZNF195, ZNF227, ZNF264, ZNF274, ZNF280D, ZNF283, ZNF302, ZNF324,
ZNF324B, ZNF45, ZNF460, ZNF462, ZNF483, ZNF518A, ZNF552, ZNF566, ZNF568, ZNF569, ZNF585A, ZNF585B, ZNF620, ZNF625, ZNF649, ZNF670, ZNF688, ZNF689, ZNF724, ZNF747, ZNF764, ZNF773, ZNF8, ZNF829, ZWINT
